Noonan syndrome 3
Xenopus tropicalis, Alliance of Genome Resources disease annotations

A Noonan syndrome that has material basis in heterozygous mutation in the KRAS gene.

Identifier: DOID:0060581
Synonyms: NS3
Parent terms: is a autosomal dominant disease; is a Noonan syndrome
Evidence codes: IEA electronic annotation

Associated genes (4):
- kras (KRAS proto-oncogene, GTPase): implicated via orthology, IEA based on KRAS (Hsa), Kras (Mmu), Ras85D (Dme)
- hras (HRas proto-oncogene, GTPase): implicated via orthology, IEA based on Ras85D (Dme)
- krasl (KRAS proto-oncogene, GTPase like): implicated via orthology, IEA based on Ras85D (Dme)
- nras (neuroblastoma RAS viral (v-ras) oncogene homolog): implicated via orthology, IEA based on Ras85D (Dme)
